# buphthalmos

Organism: Mus musculus
Source: Mouse Genome Informatics, Mammalian Phenotype annotations of single-gene genotypes

abnormal enlargement of the eye that is usually congenital and attended by symptoms of glaucoma

Genes whose perturbation gives this phenotype (4):
- Bmp4 (bone morphogenetic protein 4): Bmp4<tm1Blh>/Bmp4<+> PMID:11722794
- Col4a1 (collagen, type IV, alpha 1): Col4a1<Bru>/Col4a1<+>; Col4a1<Svc>/Col4a1<+> PMID:11929848
- Col4a2 (collagen, type IV, alpha 2): Col4a2<ENU4003>/Col4a2<+> PMID:17179069
- Lmx1b (LIM homeobox transcription factor 1 beta): Lmx1b<Icst>/Lmx1b<+> PMID:24809698

Identifier: MP:0009274
Parent terms: is a macrophthalmia
